Organism: Mus musculus
Source: Gene Ontology annotations
Aspect: biological process
Evidence codes: IBA biological aspect of ancestor; IDA direct assay; IEA electronic annotation; IMP mutant phenotype; ISO sequence orthology; ISS sequence or structural similarity

Genes annotated directly (23):
- Abcc1 (ATP-binding cassette, sub-family C member 1): acts upstream of or within, IMP (has input Cd1d1) PMID:30323255
- Ank2 (ankyrin 2, brain): involved in, IMP PMID:15262991
- Ap3b1 (adaptor-related protein complex 3, beta 1 subunit): acts upstream of or within, IMP PMID:11058094
- Arf6 (ARF GTPase 6): involved in, IDA PMID:16751103
- Ctnnb1 (catenin beta 1): involved in, ISS; IEA; ISO
- Emp2 (epithelial membrane protein 2): involved in, IMP PMID:31550239; ISS; IEA; ISO
- Fbln5 (fibulin 5): involved in, IMP PMID:15528465
- Fcnb (ficolin B): involved in, IEA
- Flna (filamin, alpha): involved in, ISS; ISO
- Gga1 (golgi associated, gamma adaptin ear containing, ARF binding protein 1): involved in, ISS; IBA; IEA; ISO
- Gga2 (golgi associated, gamma adaptin ear containing, ARF binding protein 2): involved in, ISS; IBA; IEA; ISO
- Gga3 (golgi associated, gamma adaptin ear containing, ARF binding protein 3): involved in, ISS; IBA; IEA; ISO
- Gpihbp1 (GPI-anchored HDL-binding protein 1): involved in, IDA PMID:20620994
- Mesd (mesoderm development LRP chaperone): acts upstream of or within, IDA PMID:18505367
- Nlgn2 (neuroligin 2): acts upstream of or within, IDA (occurs in neuron; occurs in hippocampus; has input Slitrk3) PMID:29107521; IMP (occurs in neuron; occurs in hippocampus; has input Slitrk3) PMID:29107521
- Prrt1 (proline-rich transmembrane protein 1): involved in, IMP PMID:31216424
- Rab11a (RAB11A, member RAS oncogene family): acts upstream of or within, IMP (has input Slc1a1) PMID:20357106
- Ric3 (RIC3 acetylcholine receptor chaperone): involved in, IBA
- Stx4a (syntaxin 4A (placental)): involved in, ISS; ISO
- Unc50 (unc-50 homolog): involved in, ISS; ISO; IEA
- Usp4 (ubiquitin specific peptidase 4): involved in, ISS; IEA; ISO
- Vps54 (VPS54 GARP complex subunit): involved in, IMP PMID:23708095
- Washc1 (WASH complex subunit 1): involved in, IMP PMID:23275443

Genes annotated directly: involved in, ISO (6):
- Cd177 (CD177 antigen)
- Lypd11 (Ly6/PLAUR domain containing 11)
- Lypd10 (Ly6/PLAUR domain containing 10)
- Ptprk (protein tyrosine phosphatase receptor type K)
- Vcl (vinculin)
- Tsc2 (TSC complex subunit 2)

Genes annotated directly: involved in, IEA; ISO (6):
Angpt1, Fgf10, Fgf7, Jam3, Plaur, Ptpru

GO term: protein localization to cell surface
A process in which a protein is transported to, or maintained in, a location within the external part of the cell wall and/or plasma membrane.
Identifier: GO:0034394
Synonyms: protein localisation at cell surface; protein localization at cell surface
Parent terms: is a intracellular protein localization
